small pancreatic islets
Mus musculus, Mouse Genome Informatics, Mammalian Phenotype annotations of single-gene genotypes

decrease in the size of the clusters of hormone-producing cells that are scattered throughout the pancreas

Identifier: MP:0009172
Synonyms: decreased islands of Langerhans size; decreased islet cell size; decreased islet of Langerhans size; reduced islands of Langerhans size; reduced islet cell size; reduced islet of Langerhans size
Parent terms: is a abnormal pancreatic islet size
Child terms with annotated genes: pancreatic islet hypoplasia (3)

Genes whose perturbation gives this phenotype (41):
- Alx3 (aristaless-like homeobox 3): Alx3<tm1Hubr>/Alx3<tm1Hubr> PMID:21104068
- Aqp7 (aquaporin 7): Aqp7<tm1Chan>/Aqp7<tm1Chan> PMID:17576812
- Bad (BCL2-associated agonist of cell death): Bad<tm1Meg>/Bad<tm1Meg> PMID:18223655
- Cdk4 (cyclin dependent kinase 4): Cdk4<tm1Bbd>/Cdk4<tm1Bbd> PMID:10319860
- Ces1d (carboxylesterase 1D): Ces1d<tm1Reli>/Ces1d<tm1Reli> PMID:20197051
- Clock (clock circadian regulator): Clock<m1Jt>/Clock<m1Jt> PMID:20562852
- Col1a1 (collagen, type I, alpha 1): Col1a1<tm1(tetO-Lin28a)Gqda>/Col1a1<+> PMID:20512147
- Dach1 (dachshund family transcription factor 1): Dach1<tm1Krs>/Dach1<tm1Krs> PMID:20869363
- E2f1 (E2F transcription factor 1): E2f1<tm1Njd>/E2f1<tm1Njd> PMID:15124020
- Eif2ak3 (eukaryotic translation initiation factor 2 alpha kinase 3): Eif2ak3<tm1Drc>/Eif2ak3<tm1Drc> PMID:11997520
- Gck (glucokinase): Gck<Gls006>/Gck<Gls006> PMID:22698525; Gck<m1Rge>/Gck<+> PMID:19952346; Gck<Gls006>/Gck<+> PMID:22698525
- Gdf11 (growth differentiation factor 11): Gdf11<tm1Sjl>/Gdf11<tm1Sjl> PMID:15548585; Gdf11<tm1Sjl>/Gdf11<+> PMID:15548585
- Ghr (growth hormone receptor): Ghr<tm1Jjk>/Ghr<tm1Jjk> PMID:15138153
- Glis3 (GLIS family zinc finger 3): Glis3<tm1Hiha>/Glis3<tm1Hiha> PMID:19481545; Glis3<tm1.2Chan>/Glis3<tm1.2Chan> PMID:21786021
- Hhip (Hedgehog-interacting protein): Hhip<tm1Amc>/Hhip<tm1Amc> PMID:12917290
- Hipk3 (homeodomain interacting protein kinase 3): Hipk3<Gt(OST51087)Lex>/Hipk3<Gt(OST51087)Lex> PMID:22983607
- Hmga1 (high mobility group AT-hook 1): Hmga1<tm1Brun>/Hmga1<tm1Brun> PMID:15924147
- Hnf1a (HNF1 homeobox A): Hnf1a<tm1Mya>/Hnf1a<tm1Mya> PMID:9593777
- Hnf1b (HNF1 homeobox B): Hnf1b<tm2Ics>/Hnf1b<+> PMID:33527355
- Ins2 (insulin II): Ins2<tm1Delt>/Ins2<+> PMID:15587270; Ins2<Akita>/Ins2<Akita> PMID:9593767; Ins2<em#Arak>/Ins2<+> PMID:32699230
- Insl5 (insulin-like 5): Insl5<tm1Imad>/Insl5<tm1Imad> PMID:22822165
- Irs2 (insulin receptor substrate 2): Irs2<tm1Mfw>/Irs2<tm1Mfw> PMID:15685168
- Kl (klotho): Kl<kl>/Kl<kl> PMID:11095966
- Lep (leptin): Lep<ob>/Lep<ob> PMID:4588246; Lep<ob>/Lep<ob> PMID:16280642
- Mgmt (O-6-methylguanine-DNA methyltransferase): Mgmt<tm1Lds>/Mgmt<tm1Lds> PMID:17098815
- Mnx1 (motor neuron and pancreas homeobox 1): Mnx1<tm1Jhk>/Mnx1<tm1Jhk> PMID:10471502
- Mpg (N-methylpurine-DNA glycosylase): Mpg<tm1Lds>/Mpg<tm1Lds> PMID:17098815
- Myd88 (myeloid differentiation primary response gene 88): Myd88<tm1Aki>/Myd88<tm1Aki> PMID:19357791
- Ncoa5 (nuclear receptor coactivator 5): Ncoa5<tm1Hxia>/Ncoa5<+> PMID:24332041
- Nkx2-2 (NK2 homeobox 2): Nkx2-2<tm2.1Suss>/Nkx2-2<tm2.1Suss> PMID:22056672
- Nkx6-1 (NK6 homeobox 1): Nkx6-1<tm1Jlr>/Nkx6-1<tm1Jlr> PMID:11076772
- Pdx1 (pancreatic and duodenal homeobox 1): Pdx1<tm1Ted>/Pdx1<+> PMID:12697734; Pdx1<tm1Cvw>/Pdx1<+> PMID:20811152
- Prlr (prolactin receptor): Prlr<tm1Cnp>/Prlr<tm1Cnp> PMID:11897695
- Rasgrf1 (RAS protein-specific guanine nucleotide-releasing factor 1): Rasgrf1<tm1Esn>/Rasgrf1<tm1Esn> PMID:12805218
- Rbm4 (RNA binding motif protein 4): Rbm4<tm1Wtarn>/Rbm4<tm1Wtarn> PMID:23129807
- Rbm4b (RNA binding motif protein 4B): Rbm4b<tm1Wtarn>/Rbm4b<tm1Wtarn> PMID:23129807
- Rps6kb1 (ribosomal protein S6 kinase B1): Rps6kb1<tm1Gtho>/Rps6kb1<tm1Gtho> PMID:11140689
- Sgpp2 (sphingosine-1-phosphate phosphatase 2): Sgpp2<tm1Rlp>/Sgpp2<tm1Rlp> PMID:27059959
- Thra (thyroid hormone receptor alpha): Thra<tm1.1Fcas>/Thra<tm1.1Fcas> PMID:21914860
- Tlr2 (toll-like receptor 2): Tlr2<tm1Aki>/Tlr2<tm1Aki> PMID:19357791
- Upk1a (uroplakin 1A): Upk1a<em2Mgef>/Upk1a<em2Mgef> PMID:36042152

Further genes annotated to more specific terms (2):
Pdpk1, Insm1
